Gene set: CDH11
Organism: Homo sapiens
Source: Harmonizome dataset MSigDB Cancer Gene Co-expression Modules
Set type: co-expressed gene
Association: gene-gene associations by co-expression of genes across collections of microarray samples
Measurement: gene expression by microarray or RNA-seq
cadherin 11, type 2, OB-cadherin (osteoblast). This gene encodes a type II classical cadherin from the cadherin superfamily, integral membrane proteins that mediate calcium-dependent cell-cell adhesion. Mature cadherin proteins are composed of a large N-terminal extracellular domain, a single membrane-spanning domain, and a small, highly conserved C-terminal cytoplasmic domain. Type II (atypical) cadherins are defined based on their lack of a HAV cell adhesion recognition sequence specific to type I cadherins. Expression of this particular cadherin in osteoblastic cell lines, and its upregulation during differentiation, suggests a specific function in bone development and maintenance. [provided by RefSeq, Jul 2008] (NCBI Entrez Gene Database, 1009)
Link: http://www.broadinstitute.org/gsea/msigdb/cards/GNF2_CDH11

Genes (25):
CALU, CDH11, COL1A1, COL1A2, COL3A1, COL5A1, COL5A2, COL6A1, COL6A2, FBN1, FKBP9, FN1, FSTL1, GFPT2, LAMB1, LAMC1, LOXL1, LOXL2, PTX3, PXDN, RAI14, SERPINE1, SERPINH1, SRPX, THBS2
